Organism: Mus musculus (genes given as human orthologs)
Source: Harmonizome dataset MPO Gene-Phenotype Associations
Set type: phenotype
Association: gene-phenotype associations from phenotyping studies of knockout mice
Measurement: association by various assays depending on phenotype

Genes (61):
ADGRL1, ADRA2A, AP3D1, AP3M2, ASPA, ATP1A2, CACNA1A, CACNA2D2, CELF6, CHAT, CHRD, CHRM5, CHRNA4, COL13A1, DAO, DDC, DLG4, EEF1A2, ENTPD1, ERC2, GAD1, GAD2, GDI1, GDNF, GFRA1,
HRH3, KCNJ6, MAPK8IP2, MAPK9, MECP2, NOS1, NOS3, NR2F6, NR4A2, NRTN, NRXN1, PARK7, RAB3GAP1, RET, RORA, SLC17A7, SLC17A8, SLC18A2, SLC18A3, SLC1A3, SLC32A1, SLC5A7, SLC6A1, SLC6A3, SNAP25,
SPR, SSTR1, SSTR2, STXBP1, SYN1, SYT1, SYT2, UCHL1, UNC13A, USP14, VAMP2

Set: abnormal neurotransmitter level
anomaly in the amount of endogenous signaling molecules into a synaptic cleft; neurotransmitters are released on excitation from the axon terminal of a presynaptic neuron of the central or peripheral nervous system and travel across the synaptic cleft to either excite or inhibit the target cell (Mammalian Phenotype Ontology, MP_0002204)
Link: http://www.informatics.jax.org/searches/Phat.cgi?id=MP:0002204
